Set: ucp1
Organism: Homo sapiens
Source: Harmonizome dataset GeneRIF Biological Term Annotations
Set type: biological term
Association: gene-biological term associations from literature-supported statements describing functions of genes
Measurement: association by literature curation
uncoupling protein 1 (mitochondrial, proton carrier). Mitochondrial uncoupling proteins (UCP) are members of the family of mitochondrial anion carrier proteins (MACP). UCPs separate oxidative phosphorylation from ATP synthesis with energy dissipated as heat, also referred to as the mitochondrial proton leak. UCPs facilitate the transfer of anions from the inner to the outer mitochondrial membrane and the return transfer of protons from the outer to the inner mitochondrial membrane. They also reduce the mitochondrial membrane potential in mammalian cells. Tissue specificity occurs for the different UCPs and the exact methods of how UCPs transfer H+/OH- are not known. UCPs contain the three homologous protein domains of MACPs. This gene is expressed only in brown adipose tissue, a specialized tissue which functions to produce heat. [provided by RefSeq, Jul 2008] (NCBI Entrez Gene Database, 7350)

Genes (19):
ADRB1 ADRB2 ADRB3 FGF21 FTO IRF4 KLF11 KLF15 LMNA MED1 NFE2L2 PPARGC1A PRDM16 SIRT3 TRPM8 UCP1 UCP2 UCP3 VDR
